Organism: Gallus gallus
Source: miEAA, miRBase Seed family mature

microRNAs (1):
gga-miR-1388a-5p

microRNA set: GGACUGU
